microRNA set: protein-L-isoaspartate (D-aspartate) O-methyltransferase activity (GO:0004719)
Species: Mus musculus
Database: miEAA, GO Annotations indirect mature

microRNAs (4):
mmu-miR-324-3p, mmu-miR-26a-5p, mmu-miR-9-5p, mmu-miR-340-5p
